Gene set: PMC4888492 F2
Species: Homo sapiens
Database: Enrichr library PFOCR Pathways 2023
Study: PMC4888492
Set type: genes read from a pathway figure of a published paper
Resource: https://pfocr.wikipathways.org/

Genes (9):
TGFA, IRS1, MTOR, PDK1, IGFBP1, AKT3, GRB2, AKT1, PTEN
